# removal of RNA primer involved in mitotic DNA replication

Organism: Candida dubliniensis CD36
Source: Gene Ontology annotations
Aspect: biological process
Evidence codes: IEA electronic annotation

Any DNA replication, removal of RNA primer that is involved in mitotic cell cycle DNA replication.

Genes annotated directly (1):
- PIF1 (DNA helicase): acts upstream of or within, IEA

Identifier: GO:1903469
Synonyms: DNA replication, removal of RNA primer involved in DNA replication involved in S phase involved in mitotic cell cycle; DNA replication, removal of RNA primer involved in DNA replication involved in S-phase involved in mitotic cell cycle; DNA replication, removal of RNA primer involved in mitotic nuclear cell cycle DNA replication; Okazaki initiator RNA removal involved in DNA replication involved in S phase involved in mitotic cell cycle; Okazaki initiator RNA removal involved in DNA replication involved in S-phase involved in mitotic cell cycle; Okazaki initiator RNA removal involved in mitotic cell cycle DNA replication
Parent terms: is a DNA replication, removal of RNA primer; is a mitotic cell cycle process; part of mitotic DNA replication
